Organism: Schizosaccharomyces pombe
Source: Gene Ontology annotations
Aspect: biological process
Evidence codes: IC inferred by curator

Genes annotated directly (3):
- nrf1 (vacuolar transporter chaperone (VTC) complex, GTPase regulator subunit Nrf1): involved in, IC
- vtc2 (polyphosphate synthetase): involved in, IC
- vtc4 (transporter chaperone complex subunit vtc4): involved in, IC

GO term: polyphosphate import into vacuole
The directed movement of polyphosphate into the vacuole across the vacuolar membrane.
Identifier: GO:0180042
Parent terms: is a inorganic anion transport; is a vacuolar transmembrane transport
